# positive regulation of epithelial tube formation

Organism: Canis lupus familiaris
Source: Gene Ontology annotations
Aspect: biological process
Evidence codes: IEA electronic annotation

Any process that activates or increases the frequency, rate or extent of epithelial tube formation.

Genes annotated directly (3):
- EGF (epidermal growth factor): involved in, IEA
- MMRN2 (multimerin 2): involved in, IEA
- PIK3CD (phosphatidylinositol-4,5-bisphosphate 3-kinase catalytic subunit delta): involved in, IEA

Further genes annotated to more specific terms (3):
GATA3, GDNF, SIX4

Identifier: GO:1905278
Synonyms: up regulation of epithelial tube formation; up-regulation of epithelial tube formation; upregulation of epithelial tube formation
Parent terms: is a positive regulation of multicellular organismal process; is a regulation of epithelial tube formation; is a positive regulation of morphogenesis of an epithelium
Regulates: positively regulates epithelial tube formation
Child terms with annotated genes: positive regulation of ureteric bud formation (3)
